Glycogen storage disease type 13
Homo sapiens, Enrichr library Rare Diseases AutoRIF Gene Lists

Set type: genes associated with a disease
Resource: https://amp.pharm.mssm.edu/geneshot/

Genes (82):
TRIB3 NUCLEOLIN G6PC2 IGF2 PHKA2 PRKAB1 MSN HGF MFRP LDHC G6PC3 GBA1 AGL DMD SMPD1 SHBG PRKAA1 TTL ATG5 IGF2R PYGM SRSF4 GAA RBCK1 PDK1
MTM1 MARS1 TERT SLC2A3 SLC2A4 PYGL PRKAB2 PKD1 ACTN3 IDUA PIP SIRT1 SLC37A4 RHO GYS1 SLA AFM IGF1 PRKAA2 U2AF2 RAC1 G6PC1 CD4 PKHD1 M6PR
CCS TG PRKAG2 APOE CDA CEACAM5 RYR1 PRKAG3 G6PD AFP POLE GPT HNF1B GLA SLC2A1 PRKAG1 MSTN HIF1A PGM1 MMP3 TNFSF13B TNFSF13 ACE ABO ATG12
LAMP2 AMPD1 ATG7 GALC AKT1 GBE1 PAH
